microRNA set: Nkx2-2
Species: Mus musculus
Database: miEAA, miRTarBase mature

microRNAs (2):
mmu-miR-369-3p mmu-miR-374b-5p
